# mitochondrial complex I deficiency, nuclear type 13

Organism: Homo sapiens
Source: GenCC gene-disease validity submissions

Genes (1):
- NDUFA2 (NADH:ubiquinone oxidoreductase subunit A2): strong (autosomal recessive, Labcorp Genetics (formerly Invitae)) PMID:18513682 PMID:25590979; strong (autosomal recessive, PanelApp Australia) PMID:18513682 PMID:28857146

Identifier: MONDO:0032618
